# gga-miR-1715-3p

Organism: Gallus gallus
Source: miRDB v6.0
Method: targets predicted by MirTarget, scored from 50 to 100; a score above 80 is most likely real

Predicted targets, score 80 to 90 (50):
ABHD2, AGXT2, ANKRD13A, B4GALT1, BZW2, CAPG, CAPN9, CCSER1, CDO1, CKAP2, DAB1, EAF2, ERRFI1, GGCT, GPR65, HAO1, HAUS6, ING1, KCNK9, KCTD2, KIAA1549, LCA5, LEF1, LOC124416954, LSM6,
LTN1, MAP3K9, MTSS1, PANK2, PGS1, PLCXD3, RAB4A, RAD17, RPTOR, RSPH9, SCN9A, SH3BGRL, SHISA6, SLC44A5, SLCO1B1, SNX9, SPIA3, ST6GALNAC6, TBC1D19, TBLX1, TNRC6C, TP53INP1, VTA1, WTAP, ZNHIT6

Predicted targets, score 90 to 100 (16):
- ABCC5 (ATP binding cassette subfamily C member 5)
- ARGLU1 (arginine and glutamate rich 1)
- FOXO6 (forkhead box O6)
- FUT9 (fucosyltransferase 9)
- HSBP1L1 (heat shock factor binding protein 1 like 1)
- KLHL15 (kelch like protein 15)
- LOC107049580 (bolA-like protein 1)
- LRRC28 (leucine rich repeat containing 28)
- MSI2 (musashi RNA binding protein 2)
- PBLD (phenazine biosynthesis like protein domain containing)
- PPP2R3B (protein phosphatase 2 regulatory subunit B''beta)
- RECQL5 (RecQ like helicase 5)
- TBC1D5 (TBC1 domain family member 5)
- TMEM98 (transmembrane protein 98)
- XBP1 (X-box binding protein 1)
- ZFHX4 (zinc finger homeobox 4)

Transcript models since retired from RefSeq, score 80 or more (53):
- XM_015291560
- XM_015284197
- XM_015290931
- XM_015287794
- XM_015295614
- XM_015290936
- XM_015290919
- XM_015290932
- XM_004935662
- XM_015281407
- XM_015278680
- XM_015274092
- XM_015275135
- XM_015279703
- XM_015291561
- XM_015276061
- XM_015276084
- XM_015284222
- XM_015285474
- XM_015275137
- XM_015290922
- XM_015290935
- XM_015276189
- XM_015280096
- XM_015273251
- XM_015275136
- XM_015284223
- XM_015276069
- XM_015298127
- XM_015276082
- XM_417073
- XM_015275138
- XM_015287728
- XM_015276078
- XM_015297001
- XM_015273697
- XM_015290933
- XM_015276047
- XM_004938452
- XM_419890
- XM_004939917
- XM_015290924
- XM_015275703
- XM_015277741
- XM_015283480
- XM_015290934
- XM_015275134
- XM_015284224
- XM_015275133
- XM_015276088
- XM_015275139
- XM_015284226
- XM_015275283
